# TP53 (tumor protein p53)

Organism: Homo sapiens
Source: ChEA3 tissue library, innate immunity
Content: genes co-expressed with the factor in samples of this tissue

Co-expressed genes (300):
RPA1, SKAP1, FCRLA, TANGO6, IVD, HDAC1, LIAS, TSEN54, PCED1B, ACTL6A, ABCD2, PEX3, NUP37, IGHV4-34, CTD-2207O23.3, RPLP0, CCT3, EFNA4, CTB-133G6.1, FANCC, MRPS27, CCDC138, GINS2, LDAH, POC5,
HMGN4, NCR3, CAD, IGHJ2, SHMT2, NUP155, MCM3, EIF2B1, MPHOSPH9, IGKV4-1, TPD52, SNX17, C1QBP, MYCBP, SLC25A3, RP11-244J10.1, CENPC, RPSA, CSE1L, CDC123, WDR77, PEX11B, RPL3, RP11-423H2.1, ABCF2,
FARS2, TIMELESS, ATP5F1B, GCSHP5, MCM5, RBBP7, RAN, ATIC, PGAP2, DHODH, PRPF8, MCM6, SLC25A17, BRI3BP, TMEM109, GDI2, GEMIN2, MCM7, GAPDHP42, NUP88, PFAS, VPS33A, RFC3, MPZL2, MCM10,
PSME3, CSK, UBE2T, PSMF1, TUBB, CS, HNRNPF, CGA, TMEM156, POP5, RPS26P47, XRCC6, SEPTIN6, POLR3B, CYB5B, XTBD1, FEN1, SPOP, ADAT1, TCL1A, SF3A3, GINS3, MRPS18B, GART, GMNN,
RPL19, ORC1, IPO11, FAM111B, PTCD2, ITGB3BP, COG2, MROH8, PRIM1, CCT8P1, NUP205, ESCO2, API5, GRAP2, COPS5, GLT1D1, ANAPC5, FBXO4, PPP1CC, PDLIM1, RPS16P5, INTS8, RP11-58K22.2, ASH2L, TRAF6P1,
MTHFD1, DTL, TTF2, PGAM5, ADAMTS7P4, ATP5MGP3, IGHG3, NUP93, STIL, GEMIN4, ADSL, DNAH8, RP4-535B20.2, RP11-673D15.7, ELOCP28, FARSB, SLC25A5, RP11-643G16.4, CDC40, DHFRP1, DCPS, SLC67A2, HOXB4, RPL7A, RPL21P106,
CCT5, AC104978.1, RP11-355O1.7, MRPL1, NELFCD, RP11-950K24.2, SHLD1, TNPO1P2, POLG2, MTCO2P33, CCT6A, ADAM6, RP5-828K20.1, RP11-810K23.6, RP11-1360M22.2, BLK, ELOCP20, RP1-207H1.2, H4C16, RP11-93O14.1, RPL7, ILDR1, RPS7P7, TCEA1P4, SAMD11P1,
RPL5P5, TNPO1P3, ENPP7P6, MAD2L1, AP002884.2, RAD1P2, HOXB7, TESPA1, HPDL, NEK2, UBA52P5, ZNF683, CENPCP1, LMAN1L, RP11-123C21.2, LGR6, VARS1, ZNF488, GPN3, CNN2, SF3B3, ALG8, RPS10P14, RAD54L, RBL1,
SERHL2, MLYCD, RP11-3D23.1, RP11-468E2.6, SDHAF3, RP11-216N14.7, PPHLN1, KIF20B, ZNF962P, APEX1, ZNF252P, GINS1, RPAP3, TSTD3P, WWP2, IKZF1, IL3, ATAD2, CDCA3, CCT2, PIN4P1, GMPS, RP11-894J14.5, NCAPD3, TSSK6,
RFWD3, STAMBPL1, SAMM50, BCAS4, CORO1A, ZNF355P, RPL12P10, POLH, NCAPD2, TMEM209, DDX19A, MDH2, RWDD2B, PARP1, WDR76, RPS11P7, AC005682.6, ELP6, UHRF1, RPL10A, BTK, NUDT22, RP11-369K16.1, E2F2, NUP160,
SHQ1, GTF3C2, SKP2, USP10, PHB1, SLC25A38, RBM23, DDX18, NTAN1P2, RP11-553N16.1, AFMID, CCND3, CDC25A, RPS18, FSAF1, XRCC5, PARPBP, SHCBP1, MCM4, UMPS, DAOA, KARS1, CBLN4, NOL8, NAPSA,
MTO1, BORA, RPL6, SLFN13, TRIM65, CTC-421K24.1, C16orf95, RNASEH2A, DGLUCY, RPS3, AURKB, PSMB9, ATE1, KNTC1, MCCC2, NOC3L, CKS1B, NUP107, CALCOCO2, XPO5, KICS2, EXO1, APOBEC3D, NLRP6, XRN2
